# congenital disorder of glycosylation Ig

Organism: Homo sapiens
Source: Rat Genome Database disease ontology annotations
Evidence codes: EXP inferred from experiment; IAGP association of genotype and phenotype

A congenital disorder of glycosylation I that is characterized by facial dysmorphism (prominent forehead, large ears, thin upper lip), generalized hypotonia, feeding difficulties, moderate to severe developmental delay, progressive microcephaly, frequent upper respiratory tract infections due to impaired immunity with decreased immunoglobulin levels, and decreased coagulation factors and has material basis in homozygous or compound heterozygous mutation in the gene encoding dolichyl-P-mannose:Man-7-GlcNAc-2-PP-dolichyl-alpha-6-mannosyltransferase on chromosome 22q13.

Genes annotated directly (2):
- ALG12 (ALG12 alpha-1,6-mannosyltransferase): EXP from CTD; IAGP from ClinVar; IAGP from OMIM; 8 more
- AP4E1 (adaptor related protein complex 4 subunit epsilon 1): IAGP from ClinVar PMID:25741868

Identifier: DOID:0080559
Synonyms: ALG12-congenital disorder of glycosylation; ALG12-RELATED DISORDER; CDG1G; CDG Ig; CDGIg; congenital disorder of glycosylation 1g
Parent terms: is a congenital disorder of glycosylation type I; is a autosomal recessive disease
